PMC6099292 F5
Homo sapiens, Enrichr library PFOCR Pathways 2023

Study: PMC6099292
Set type: genes read from a pathway figure of a published paper
Resource: https://pfocr.wikipathways.org/

Genes (33):
- PLD1 (phospholipase D1)
- VAMP7 (vesicle associated membrane protein 7)
- STX19 (syntaxin 19)
- CLN3 (CLN3 lysosomal/endosomal transmembrane protein, battenin)
- CLTA (clathrin light chain A)
- TGFBR1 (transforming growth factor beta receptor 1)
- VAMP3 (vesicle associated membrane protein 3)
- WWP2 (WW domain containing E3 ubiquitin protein ligase 2)
- TRIM32 (tripartite motif containing 32)
- ACTB (actin beta)
- HLA-C (major histocompatibility complex, class I, C)
- SNAP23 (synaptosome associated protein 23)
- ABCA2 (ATP binding cassette subfamily A member 2)
- CUL3 (cullin 3)
- CHMP2A (charged multivesicular body protein 2A)
- STX3 (syntaxin 3)
- PRPF19 (pre-mRNA processing factor 19)
- PRKCB (protein kinase C beta)
- TAP2 (transporter 2, ATP binding cassette subfamily B member)
- VPS37A (VPS37A subunit of ESCRT-I)
- CDC27 (cell division cycle 27)
- RAB2B (RAB2B, member RAS oncogene family)
- ABCC2 (ATP binding cassette subfamily C member 2)
- USE1 (unconventional SNARE in the ER 1)
- EGFR (epidermal growth factor receptor)
- PML (PML nuclear body scaffold)
- CLTC (clathrin heavy chain)
- ABCA12 (ATP binding cassette subfamily A member 12)
- TFRC (transferrin receptor)
- PRKACB (protein kinase cAMP-activated catalytic subunit beta)
- ABCC1 (ATP binding cassette subfamily C member 1 (ABCC1 blood group))
- GNAS (GNAS complex locus)
- ITGB1 (integrin subunit beta 1)
